Atp2b3
Mus musculus, miEAA, miRTarBase mature

microRNAs (6):
- mmu-miR-466k
- mmu-miR-466l-5p
- mmu-miR-466i-5p
- mmu-miR-466d-5p
- mmu-miR-883a-5p
- mmu-miR-9-5p
